Organism: Homo sapiens
Source: Human Protein Atlas (part 3 of 4)

Genes, continued:
- LRRCC1: (cell type enhanced, 154.9 nCPM)
- LRRD1: (cell type enhanced, 4.0 nCPM)
- LRRIQ1: (cell type enhanced, 416.1 nCPM)
- LRRIQ3: (cell type enhanced, 194.8 nCPM)
- LRRIQ4: (group enriched, 67.2 nCPM)
- LRTM3: (cell type enriched, 1551.4 nCPM)
- LRWD1: (group enriched, 897.5 nCPM)
- LSM14B (LSM family member 14B): (group enriched, 287.3 nCPM)
- LSMEM1: (cell type enhanced, 18.3 nCPM)
- LTN1: (cell type enhanced, 326.6 nCPM)
- LURAP1: (cell type enhanced, 132.4 nCPM)
- LUZP1: (cell type enhanced, 366.3 nCPM)
- LVRN: (cell type enhanced, 47.7 nCPM)
- LY6G6C: (group enriched, 2.6 nCPM)
- LYL1: (cell type enhanced, 365.7 nCPM)
- LYPD5: (cell type enhanced, 36.9 nCPM)
- LYPD6: (cell type enhanced, 107.1 nCPM)
- LYPD6B: (cell type enhanced, 275.7 nCPM)
- LYPLA1: (cell type enhanced, 974.8 nCPM)
- LYRM1: (cell type enhanced, 204.2 nCPM)
- LYRM7: (cell type enhanced, 144.7 nCPM)
- LYSMD2: (cell type enhanced, 173.8 nCPM)
- LYZL1 (lysozyme like 1): (group enriched, 586.0 nCPM)
- LYZL2: (group enriched, 783.8 nCPM)
- LYZL4: (group enriched, 374.5 nCPM)
- LYZL6: (group enriched, 270.7 nCPM)
- LZIC: (cell type enhanced, 285.6 nCPM)
- MAD2L1BP: (cell type enhanced, 55.5 nCPM)
- MAEL (maelstrom spermatogenic transposon silencer): (cell type enhanced, 1466.1 nCPM)
- MAGEB5: (group enriched, 5.5 nCPM)
- MALSU1: (cell type enhanced, 235.2 nCPM)
- MAP2K2: (cell type enhanced, 291.0 nCPM)
- MAP3K19 (mitogen-activated protein kinase kinase kinase 19): (cell type enhanced, 94.7 nCPM)
- MAP7D3: (cell type enhanced, 191.3 nCPM)
- MAPK3 (mitogen-activated protein kinase 3): (cell type enhanced, 326.3 nCPM)
- MAPRE3: (cell type enhanced, 554.1 nCPM)
- MARCHF10: (cell type enhanced, 618.2 nCPM)
- MARCHF11: (cell type enhanced, 162.5 nCPM)
- MARCHF8: (cell type enhanced, 393.3 nCPM)
- MAST1: (cell type enhanced, 44.9 nCPM)
- MATCAP1: (cell type enhanced, 121.2 nCPM)
- MATCAP2: (cell type enhanced, 121.8 nCPM)
- MATN2: (cell type enhanced, 150.8 nCPM)
- MBD3L1: (group enriched, 369.4 nCPM)
- MC3R: (cell type enhanced, 1.1 nCPM)
- MC5R: (group enriched, 7.0 nCPM)
- MCM4 (minichromosome maintenance complex component 4): (cell type enhanced, 160.3 nCPM)
- MCMDC2: (cell type enhanced, 41.7 nCPM)
- MCOLN2 (mucolipin TRP cation channel 2): (cell type enhanced, 51.1 nCPM)
- MDH1B: (cell type enhanced, 159.2 nCPM)
- MEA1: (group enriched, 795.5 nCPM)
- MED21: (cell type enhanced, 240.0 nCPM)
- MED7: (cell type enhanced, 47.9 nCPM)
- MEGF11: (cell type enhanced, 179.5 nCPM)
- MEI1: (cell type enhanced, 96.7 nCPM)
- MEI4: (cell type enhanced, 76.2 nCPM)
- MEIG1: (cell type enhanced, 115.7 nCPM)
- MEIOC: (cell type enhanced, 348.5 nCPM)
- MEIS3: (cell type enhanced, 81.0 nCPM)
- METTL1: (cell type enhanced, 11.1 nCPM)
- METTL13: (cell type enhanced, 44.4 nCPM)
- METTL14: (cell type enhanced, 134.1 nCPM)
- METTL21C: (cell type enhanced, 3.3 nCPM)
- METTL23: (cell type enhanced, 77.8 nCPM)
- METTL25B: (cell type enhanced, 128.7 nCPM)
- METTL3: (cell type enhanced, 176.7 nCPM)
- METTL6: (cell type enhanced, 263.9 nCPM)
- MEX3B: (group enriched, 264.0 nCPM)
- MEX3C: (group enriched, 773.2 nCPM)
- MFF: (group enriched, 894.0 nCPM)
- MFSD11: (cell type enhanced, 255.9 nCPM)
- MFSD12: (cell type enhanced, 147.1 nCPM)
- MFSD6L: (cell type enhanced, 123.5 nCPM)
- MGAM: (cell type enhanced, 173.0 nCPM)
- MGAM2: (cell type enhanced, 11.6 nCPM)
- MGAT3: (cell type enhanced, 36.3 nCPM)
- MGAT4D: (cell type enhanced, 23.0 nCPM)
- MGAT5B (alpha-1,6-mannosylglycoprotein 6-beta-N-acetylglucosaminyltransferase B): (cell type enhanced, 15.4 nCPM)
- MICOS10: (cell type enhanced, 242.9 nCPM)
- MIEF1: (group enriched, 303.0 nCPM)
- MIS12: (cell type enhanced, 119.6 nCPM)
- MKRN2: (group enriched, 722.3 nCPM)
- MLF1: (group enriched, 5554.7 nCPM)
- MLLT11: (cell type enhanced, 94.2 nCPM)
- MMAA: (cell type enriched, 299.8 nCPM)
- MMEL1 (membrane metalloendopeptidase like 1): (cell type enhanced, 23.0 nCPM)
- MMP20: (group enriched, 94.3 nCPM)
- MMP28: (cell type enhanced, 33.0 nCPM)
- MMP3 (matrix metallopeptidase 3): (cell type enhanced, 22.8 nCPM)
- MN1: (cell type enhanced, 69.6 nCPM)
- MNS1: (cell type enhanced, 356.2 nCPM)
- MOCS3: (cell type enhanced, 121.6 nCPM)
- MORC1: (cell type enhanced, 122.0 nCPM)
- MORN2: (cell type enhanced, 2038.3 nCPM)
- MORN5 (MORN repeat containing 5): (group enriched, 439.9 nCPM)
- MOS: (cell type enhanced, 6.4 nCPM)
- MOSPD1 (motile sperm domain containing 1): (cell type enhanced, 128.7 nCPM)
- MOV10L1: (cell type enhanced, 155.2 nCPM)
- MOXD1: (cell type enhanced, 127.8 nCPM)
- MPC1L: (cell type enhanced, 176.3 nCPM)
- MPC2: (cell type enhanced, 2282.5 nCPM)
- MPP2: (cell type enhanced, 100.4 nCPM)
- MPP3: (cell type enhanced, 47.7 nCPM)
- MRAP: (cell type enhanced, 17.2 nCPM)
- MRC2: (cell type enhanced, 166.3 nCPM)
- MROH2A: (cell type enhanced, 5.0 nCPM)
- MROH2B: (group enriched, 21.4 nCPM)
- MROH5: (cell type enhanced, 144.2 nCPM)
- MRPL36: (cell type enhanced, 430.9 nCPM)
- MRPL39: (group enriched, 234.3 nCPM)
- MRPL42: (cell type enhanced, 332.0 nCPM)
- MRPL47: (cell type enhanced, 352.6 nCPM)
- MRPL51: (cell type enhanced, 903.5 nCPM)
- MRPS15 (mitochondrial ribosomal protein S15): (cell type enhanced, 692.8 nCPM)
- MRPS21: (cell type enhanced, 851.5 nCPM)
- MRRF: (cell type enhanced, 295.4 nCPM)
- MS4A13: (cell type enhanced, 22.3 nCPM)
- MS4A18: (cell type enhanced, 7.2 nCPM)
- MS4A5: (group enriched, 676.0 nCPM)
- MS4A6E (membrane spanning 4-domains A6E): (group enriched, 1754.0 nCPM)
- MSANTD1 (Myb/SANT DNA binding domain containing 1): (cell type enhanced, 47.2 nCPM)
- MSI1: (cell type enhanced, 73.4 nCPM)
- MSMP: (group enriched, 123.6 nCPM)
- MST1R: (cell type enhanced, 33.2 nCPM)
- MSTN: (cell type enhanced, 20.9 nCPM)
- MTAP: (cell type enhanced, 19.1 nCPM)
- MTCH2: (cell type enhanced, 505.1 nCPM)
- MTFR1L: (cell type enhanced, 206.2 nCPM)
- MTIF3: (cell type enhanced, 634.2 nCPM)
- MTNAP1: (group enriched, 159.5 nCPM)
- MTO1: (cell type enhanced, 173.3 nCPM)
- MTPAP: (cell type enhanced, 195.0 nCPM)
- MUS81: (cell type enhanced, 86.7 nCPM)
- MVK (mevalonate kinase): (cell type enhanced, 83.9 nCPM)
- MYCBP: (cell type enhanced, 51.4 nCPM)
- MYCBPAP: (cell type enhanced, 256.5 nCPM)
- MYH3: (group enriched, 427.0 nCPM)
- MYO15A: (cell type enhanced, 115.9 nCPM)
- MYO19: (cell type enhanced, 54.7 nCPM)
- MYO3A: (cell type enhanced, 249.7 nCPM)
- MYOCOS: (cell type enhanced, 26.5 nCPM)
- MYRFL: (cell type enhanced, 57.4 nCPM)
- NAA11: (cell type enhanced, 43.8 nCPM)
- NAA30: (cell type enhanced, 95.0 nCPM)
- NAA38 (N-alpha-acetyltransferase 38, NatC auxiliary subunit): (cell type enhanced, 803.1 nCPM)
- NAA80: (group enriched, 1.9 nCPM)
- NAALAD2: (cell type enhanced, 35.7 nCPM)
- NACA2: (group enriched, 371.3 nCPM)
- NADK2: (cell type enhanced, 336.6 nCPM)
- NANOGP8 (Nanog homeobox retrogene P8): (group enriched, 1.2 nCPM)
- NAPEPLD: (cell type enhanced, 111.2 nCPM)
- NATD1: (cell type enhanced, 56.6 nCPM)
- NCBP2L: (cell type enhanced, 22.7 nCPM)
- NDNF: (cell type enhanced, 304.6 nCPM)
- NDRG3 (NDRG family member 3): (cell type enhanced, 1128.6 nCPM)
- NDUFA7: (group enriched, 8.0 nCPM)
- NDUFA8: (cell type enhanced, 374.1 nCPM)
- NDUFAF3: (cell type enhanced, 1025.8 nCPM)
- NDUFAF5: (cell type enhanced, 99.0 nCPM)
- NDUFAF7: (cell type enhanced, 176.3 nCPM)
- NDUFB2 (NADH:ubiquinone oxidoreductase subunit B2): (cell type enhanced, 1116.6 nCPM)
- NDUFB4: (cell type enhanced, 955.0 nCPM)
- NDUFB5 (NADH:ubiquinone oxidoreductase subunit B5): (cell type enhanced, 80.0 nCPM)
- NDUFB6 (NADH:ubiquinone oxidoreductase subunit B6): (cell type enhanced, 1080.7 nCPM)
- NECAB2: (cell type enhanced, 14.0 nCPM)
- NECAB3: (cell type enhanced, 101.0 nCPM)
- NECAP1: (cell type enhanced, 7.6 nCPM)
- NECTIN3: (cell type enhanced, 315.4 nCPM)
- NEDD1: (cell type enhanced, 235.9 nCPM)
- NEFM: (cell type enhanced, 81.4 nCPM)
- NEK11: (cell type enhanced, 302.0 nCPM)
- NEURL1: (cell type enhanced, 209.5 nCPM)
- NEUROG2: (cell type enhanced, 2.0 nCPM)
- NFILZ: (group enriched, 86.1 nCPM)
- NFKBIB: (group enriched, 896.1 nCPM)
- NGLY1: (cell type enhanced, 729.2 nCPM)
- NKAPL: (group enriched, 295.2 nCPM)
- NKX2-4: (cell type enhanced, 1.6 nCPM)
- NLRP11: (cell type enhanced, 16.3 nCPM)
- NLRP2 (NLR family pyrin domain containing 2): (cell type enhanced, 8.7 nCPM)
- NLRP4: (cell type enhanced, 13.5 nCPM)
- NLRP7: (cell type enhanced, 3.1 nCPM)
- NME5: (cell type enhanced, 647.6 nCPM)
- NME8 (NME/NM23 family member 8): (group enriched, 33.9 nCPM)
- NMS: (cell type enhanced, 2.2 nCPM)
- NOAZFP: (cell type enhanced, 241.3 nCPM)
- NOC4L: (cell type enhanced, 72.9 nCPM)
- NODAL (nodal growth differentiation factor): (cell type enhanced, 24.9 nCPM)
- NOL12: (cell type enhanced, 50.2 nCPM)
- NOL4: (cell type enhanced, 389.7 nCPM)
- NOL6: (cell type enhanced, 37.3 nCPM)
- NOP9: (cell type enhanced, 2.7 nCPM)
- NOS3: (group enriched, 95.6 nCPM)
- NOSIP: (cell type enhanced, 345.5 nCPM)
- NOTCH2NLR: (cell type enhanced, 1.8 nCPM)
- NOXRED1: (group enriched, 152.5 nCPM)
- NPC1L1: (cell type enhanced, 45.4 nCPM)
- NPIPA1: (cell type enhanced, 46.5 nCPM)
- NPIPB15: (group enriched, 238.3 nCPM)
- NPIPB2: (cell type enhanced, 139.0 nCPM)
- NPIPB4: (cell type enriched, 202.3 nCPM)
- NPIPB6: (group enriched, 287.1 nCPM)
- NPIPB7: (cell type enhanced, 27.8 nCPM)
- NPIPB8: (group enriched, 28.1 nCPM)
- NPIPB9: (cell type enhanced, 4.4 nCPM)
- NPPA: (cell type enhanced, 5.4 nCPM)
- NPRL2: (cell type enhanced, 90.7 nCPM)
- NPSR1: (cell type enhanced, 19.6 nCPM)
- NRBP1: (cell type enhanced, 318.0 nCPM)
- NRDC: (cell type enhanced, 757.2 nCPM)
- NRIP3: (cell type enhanced, 543.2 nCPM)
- NSG2: (cell type enhanced, 77.1 nCPM)
- NSUN3 (NOP2/Sun RNA methyltransferase 3): (cell type enhanced, 132.9 nCPM)
- NT5C1B: (group enriched, 4.2 nCPM)
- NT5C1B-RDH14: (group enriched, 77.0 nCPM)
- NT5DC4: (cell type enhanced, 35.8 nCPM)
- NTMT1 (N-terminal Xaa-Pro-Lys N-methyltransferase 1): (cell type enhanced, 417.0 nCPM)
- NTN5: (cell type enhanced, 14.3 nCPM)
- NTRK3: (cell type enhanced, 231.8 nCPM)
- NUB1: (cell type enhanced, 212.6 nCPM)
- NUCB2: (cell type enhanced, 803.8 nCPM)
- NUP214: (cell type enhanced, 329.0 nCPM)
- NUP35: (group enriched, 207.4 nCPM)
- NUP42: (cell type enhanced, 332.6 nCPM)
- NUP62: (cell type enhanced, 4.7 nCPM)
- NUTM1: (group enriched, 43.4 nCPM)
- NXNL2 (nucleoredoxin like 2): (cell type enhanced, 23.5 nCPM)
- OAZ2: (cell type enhanced, 399.7 nCPM)
- OBSL1: (group enriched, 1009.4 nCPM)
- OCM: (cell type enhanced, 2.8 nCPM)
- ODAD2: (cell type enhanced, 399.1 nCPM)
- ODAD4: (cell type enhanced, 214.6 nCPM)
- ODAPH: (cell type enhanced, 3.2 nCPM)
- ODC1: (cell type enhanced, 556.5 nCPM)
- ODF1: (cell type enhanced, 223.5 nCPM)
- ODF4 (outer dense fiber of sperm tails 4): (cell type enhanced, 28.5 nCPM)
- OLAH: (cell type enhanced, 694.0 nCPM)
- OLFML2B: (cell type enhanced, 67.3 nCPM)
- OPLAH (5-oxoprolinase, ATP-hydrolysing): (group enriched, 133.9 nCPM)
- OPN3: (cell type enhanced, 197.8 nCPM)
- OPN5 (opsin 5): (group enriched, 32.9 nCPM)
- OPRM1: (cell type enhanced, 70.1 nCPM)
- OR10J1: (group enriched, 41.0 nCPM)
- OR11A1 (olfactory receptor family 11 subfamily A member 1): (group enriched, 2.2 nCPM)
- OR14A2: (cell type enhanced, 17.0 nCPM)
- OR14L1: (cell type enhanced, 1.7 nCPM)
- OR1D2 (olfactory receptor family 1 subfamily D member 2): (group enriched, 2.4 nCPM)
- OR1F1: (group enriched, 42.5 nCPM)
- OR1L8: (cell type enhanced, 2.3 nCPM)
- OR1R1: (group enriched, 7.4 nCPM)
- OR2C3: (cell type enhanced, 3.2 nCPM)
- OR2F1: (group enriched, 1.9 nCPM)
- OR2H1: (group enriched, 8.9 nCPM)
- OR2J3: (group enriched, 4.1 nCPM)
- OR2L13: (cell type enhanced, 2.2 nCPM)
- OR2L2: (cell type enhanced, 5.5 nCPM)
- OR3A2: (cell type enhanced, 18.3 nCPM)
- OR4D1: (cell type enhanced, 2.8 nCPM)
- OR4D10: (cell type enhanced, 2.0 nCPM)
- OR4E2: (group enriched, 3.3 nCPM)
- OR4M1: (group enriched, 3.8 nCPM)
- OR4M2: (group enriched, 19.8 nCPM)
- OR4M2-OT1: (cell type enhanced, 9.3 nCPM)
- OR4N2: (group enriched, 68.4 nCPM)
- OR52E4: (group enriched, 1.7 nCPM)
- OR52N2: (cell type enhanced, 4.5 nCPM)
- OR56A3: (cell type enhanced, 1.0 nCPM)
- OR56A4: (group enriched, 5.5 nCPM)
- OR5A1 (olfactory receptor family 5 subfamily A member 1): (cell type enhanced, 1.9 nCPM)
- OR5AC2: (group enriched, 2.3 nCPM)
- OR5H14: (cell type enhanced, 1.9 nCPM)
- OR6A2: (cell type enhanced, 2.6 nCPM)
- OR6F1: (group enriched, 5.5 nCPM)
- OR6M1: (cell type enriched, 1.6 nCPM)
- OR7D2: (group enriched, 16.7 nCPM)
- OR8A1: (cell type enhanced, 4.6 nCPM)
- OR8B2: (group enriched, 54.0 nCPM)
- OR8B3: (cell type enriched, 18.7 nCPM)
- OR8G1: (group enriched, 12.4 nCPM)
- OR8G3: (cell type enhanced, 2.2 nCPM)
- OR8G5 (olfactory receptor family 8 subfamily G member 5): (group enriched, 30.2 nCPM)
- ORMDL3: (cell type enhanced, 319.0 nCPM)
- OSBP2: (cell type enhanced, 324.1 nCPM)
- OSBPL10: (cell type enhanced, 655.6 nCPM)
- OSCP1: (cell type enhanced, 436.4 nCPM)
- OSER1: (cell type enhanced, 900.2 nCPM)
- OSGIN2 (oxidative stress induced growth inhibitor family member 2): (cell type enhanced, 310.3 nCPM)
- OSTN: (cell type enhanced, 7.5 nCPM)
- OTOG: (group enriched, 48.7 nCPM)
- OTOP1: (cell type enhanced, 2.1 nCPM)
- OTUB2: (group enriched, 702.4 nCPM)
- OTUD4: (cell type enhanced, 241.0 nCPM)
- OVCH1 (ovochymase 1): (cell type enhanced, 29.0 nCPM)
- OXSM: (group enriched, 167.8 nCPM)
- P2RX3 (purinergic receptor P2X 3): (group enriched, 98.8 nCPM)
- P3R3URF-PIK3R3: (group enriched, 324.1 nCPM)
- P4HA3: (cell type enhanced, 66.5 nCPM)
- PACRGL: (cell type enhanced, 266.6 nCPM)
- PAGE3: (group enriched, 125.1 nCPM)
- PAH (phenylalanine hydroxylase): (cell type enhanced, 184.7 nCPM)
- PANO1: (cell type enhanced, 16.0 nCPM)
- PAQR3: (cell type enhanced, 130.7 nCPM)
- PAQR9: (cell type enhanced, 39.3 nCPM)
- PBK: (group enriched, 308.2 nCPM)
- PBXIP1: (cell type enhanced, 160.0 nCPM)
- PCARE (photoreceptor cilium actin regulator): (cell type enhanced, 9.6 nCPM)
- PCCB: (cell type enhanced, 499.9 nCPM)
- PCDH12: (cell type enhanced, 16.4 nCPM)
- PCDHA1: (cell type enhanced, 5.1 nCPM)
- PCDHA10: (group enriched, 6.2 nCPM)
- PCDHB15: (cell type enhanced, 6.6 nCPM)
- PCDHB7 (protocadherin beta 7): (group enriched, 34.5 nCPM)
- PCK2: (cell type enhanced, 11.8 nCPM)
- PCMT1 (protein-L-isoaspartate (D-aspartate) O-methyltransferase): (cell type enhanced, 1214.2 nCPM)
- PCNA: (cell type enhanced, 233.2 nCPM)
- PCSK2: (cell type enhanced, 149.8 nCPM)
- PDCL2: (group enriched, 1630.0 nCPM)
- PDE1A: (cell type enhanced, 389.9 nCPM)
- PDE6D: (cell type enhanced, 173.9 nCPM)
- PDHA2: (group enriched, 370.6 nCPM)
- PDILT: (group enriched, 224.2 nCPM)
- PDK1: (cell type enhanced, 168.9 nCPM)
- PDP1: (cell type enhanced, 177.8 nCPM)
- PDXDC1: (cell type enhanced, 209.7 nCPM)
- PDXK: (cell type enhanced, 1661.7 nCPM)
- PDYN: (group enriched, 49.0 nCPM)
- PDZD9 (PDZ domain containing 9): (cell type enhanced, 3.3 nCPM)
- PENK: (cell type enhanced, 67.1 nCPM)
- PEX11G (peroxisomal biogenesis factor 11 gamma): (cell type enhanced, 138.1 nCPM)
- PEX12: (cell type enhanced, 26.7 nCPM)
- PEX5: (group enriched, 244.4 nCPM)
- PFKP: (cell type enhanced, 202.0 nCPM)
- PFN2: (cell type enhanced, 31.9 nCPM)
- PFN3: (group enriched, 846.7 nCPM)
- PFN4: (group enriched, 476.9 nCPM)
- PGAP2: (cell type enhanced, 182.1 nCPM)
- PGAP6: (cell type enhanced, 114.1 nCPM)
- PGBDF: (group enriched, 695.3 nCPM)
- PHETA1 (PH domain containing endocytic trafficking adaptor 1): (cell type enhanced, 57.6 nCPM)
- PHF7 (PHD finger protein 7): (cell type enhanced, 2532.2 nCPM)
- PHOSPHO2 (phosphatase, orphan 2): (cell type enhanced, 51.4 nCPM)
- PIAS2: (cell type enhanced, 533.7 nCPM)
- PIAS4: (cell type enhanced, 86.0 nCPM)
- PICK1: (cell type enhanced, 136.7 nCPM)
- PIERCE1: (group enriched, 430.3 nCPM)
- PIERCE2: (cell type enhanced, 167.8 nCPM)
- PIF1: (cell type enhanced, 29.5 nCPM)
- PIGC (phosphatidylinositol glycan anchor biosynthesis class C): (cell type enhanced, 121.2 nCPM)
- PIH1D2 (PIH1 domain containing 2): (cell type enhanced, 371.4 nCPM)
- PIK3R6: (cell type enhanced, 20.9 nCPM)
- PIN1: (cell type enhanced, 277.3 nCPM)
- PINX1: (cell type enhanced, 22.1 nCPM)
- PIP5KL1: (cell type enhanced, 24.6 nCPM)
- PIPOX: (cell type enhanced, 189.9 nCPM)
- PITRM1: (cell type enhanced, 216.7 nCPM)
- PITX3: (cell type enhanced, 24.5 nCPM)
- PIWIL1: (cell type enhanced, 30.1 nCPM)
- PIWIL3 (piwi like RNA-mediated gene silencing 3): (group enriched, 40.0 nCPM)
- PJA1: (cell type enhanced, 105.7 nCPM)
- PJVK: (cell type enhanced, 224.4 nCPM)
- PKD2L1: (cell type enhanced, 24.3 nCPM)
- PKDREJ: (cell type enhanced, 2.2 nCPM)
- PLA2G2C (phospholipase A2 group IIC): (cell type enhanced, 17.8 nCPM)
- PLA2G4E: (cell type enhanced, 17.9 nCPM)
- PLAAT1: (cell type enhanced, 534.6 nCPM)
- PLAAT5: (cell type enhanced, 417.6 nCPM)
- PLAC8L1: (group enriched, 563.4 nCPM)
- PLCH1: (cell type enhanced, 238.2 nCPM)
- PLCZ1: (group enriched, 820.7 nCPM)
- PLEKHA3: (cell type enhanced, 196.0 nCPM)
- PLEKHB1: (cell type enhanced, 183.5 nCPM)
- PLEKHO1: (cell type enhanced, 256.2 nCPM)
- PLEKHO2: (cell type enhanced, 1.2 nCPM)
- PLK1: (cell type enhanced, 110.7 nCPM)
- PLK4: (cell type enhanced, 63.2 nCPM)
- PLN: (cell type enhanced, 103.1 nCPM)
- PLPP6 (phospholipid phosphatase 6): (cell type enhanced, 110.2 nCPM)
- PLSCR2 (phospholipid scramblase 2): (group enriched, 300.2 nCPM)
- PMFBP1: (cell type enhanced, 152.4 nCPM)
- PMIS2: (group enriched, 14.7 nCPM)
- PMS1: (cell type enhanced, 506.1 nCPM)
- PNLIPRP3: (cell type enhanced, 7.0 nCPM)
- PNMA1: (cell type enhanced, 73.4 nCPM)
- POC1A: (cell type enhanced, 54.2 nCPM)
- POC5: (cell type enhanced, 74.7 nCPM)
- POFUT3: (cell type enhanced, 234.4 nCPM)
- POFUT4: (group enriched, 225.5 nCPM)
- POLB: (cell type enhanced, 315.8 nCPM)
- POLI: (cell type enhanced, 93.3 nCPM)
- POLR1B: (cell type enhanced, 192.6 nCPM)
- POLR1H: (cell type enhanced, 112.5 nCPM)
- POLR2I: (group enriched, 1108.9 nCPM)
- POLR3C (RNA polymerase III subunit C): (group enriched, 386.5 nCPM)
- POMP: (cell type enhanced, 1075.8 nCPM)
- POMT1: (cell type enhanced, 84.5 nCPM)
- POMZP3: (cell type enhanced, 22.9 nCPM)
- POPDC1: (cell type enhanced, 30.7 nCPM)
- POPDC3: (cell type enhanced, 140.2 nCPM)
- POU2AF3: (cell type enhanced, 111.8 nCPM)
- PP2D1 (protein phosphatase 2C like domain containing 1): (cell type enhanced, 527.2 nCPM)
- PPEF1 (protein phosphatase with EF-hand domain 1): (cell type enhanced, 67.1 nCPM)
- PPFIA1: (cell type enhanced, 155.7 nCPM)
- PPIL6 (peptidylprolyl isomerase like 6): (group enriched, 344.1 nCPM)
- PPM1A: (cell type enhanced, 533.5 nCPM)
- PPM1E: (cell type enhanced, 257.8 nCPM)
- PPM1G: (group enriched, 1469.0 nCPM)
- PPM1J: (group enriched, 87.2 nCPM)
- PPP1CC: (cell type enhanced, 574.2 nCPM)
- PPP1R17 (protein phosphatase 1 regulatory subunit 17): (group enriched, 64.2 nCPM)
- PPP1R1C: (group enriched, 128.5 nCPM)
- PPP1R27: (group enriched, 5.4 nCPM)
- PPP1R2B: (group enriched, 282.0 nCPM)
- PPP1R2C (PPP1R2 family member C): (group enriched, 825.6 nCPM)
- PPP1R36: (group enriched, 322.3 nCPM)
- PPP1R3E: (cell type enhanced, 105.4 nCPM)
- PPP1R7: (cell type enhanced, 980.7 nCPM)
- PPP2R1B: (cell type enhanced, 287.6 nCPM)
- PPP2R2C: (cell type enhanced, 108.1 nCPM)
- PPP2R3C: (cell type enhanced, 467.0 nCPM)
- PPP3R1: (cell type enhanced, 12.0 nCPM)
- PPP3R2: (group enriched, 1.5 nCPM)
- PPP6R1: (cell type enhanced, 236.7 nCPM)
- PRAC2: (cell type enhanced, 42.1 nCPM)
- PRAMEF1: (group enriched, 8.6 nCPM)
- PRAMEF14: (cell type enriched, 8.1 nCPM)
- PRC1: (cell type enhanced, 27.3 nCPM)
- PRH1: (cell type enhanced, 560.2 nCPM)
- PRICKLE3: (group enriched, 98.5 nCPM)
- PRKAA1: (cell type enhanced, 276.6 nCPM)
- PRKACG: (group enriched, 72.1 nCPM)
- PRKAR2A: (group enriched, 1048.8 nCPM)
- PRMT2IP: (cell type enhanced, 53.8 nCPM)
- PROSER3: (cell type enhanced, 40.3 nCPM)
- PRPH: (cell type enhanced, 298.2 nCPM)
- PRR19: (cell type enhanced, 27.6 nCPM)
- PRR22: (group enriched, 174.0 nCPM)
- PRR23A: (cell type enhanced, 2.4 nCPM)
- PRR23C: (group enriched, 3.7 nCPM)
- PRR30: (group enriched, 716.7 nCPM)
- PRRX1: (cell type enhanced, 423.4 nCPM)
- PRRX2 (paired related homeobox 2): (cell type enhanced, 91.2 nCPM)
- PRSS21: (cell type enhanced, 59.3 nCPM)
- PRSS37: (group enriched, 819.6 nCPM)
- PRSS51: (cell type enhanced, 11.2 nCPM)
- PRSS54: (group enriched, 674.7 nCPM)
- PRSS55: (group enriched, 174.1 nCPM)
- PRSS56 (serine protease 56): (group enriched, 36.8 nCPM)
- PRSS58: (group enriched, 749.5 nCPM)
- PRUNE1: (cell type enhanced, 81.6 nCPM)
- PSD3: (cell type enhanced, 1018.4 nCPM)
- PSMA4: (cell type enhanced, 693.2 nCPM)
- PSMB11: (group enriched, 1.3 nCPM)
- PSMC4: (cell type enhanced, 156.3 nCPM)
- PSMC5: (cell type enhanced, 578.0 nCPM)
- PSMD3: (cell type enhanced, 286.2 nCPM)
- PSMD6 (proteasome 26S subunit, non-ATPase 6): (cell type enhanced, 501.5 nCPM)
- PSME3: (cell type enhanced, 301.4 nCPM)
- PSME3IP1 (proteasome activator subunit 3 interacting protein 1): (cell type enhanced, 240.8 nCPM)
- PSMG1: (cell type enhanced, 539.1 nCPM)
- PSMG2: (cell type enhanced, 529.3 nCPM)
- PSPH: (cell type enhanced, 137.6 nCPM)
- PTDSS2: (cell type enhanced, 58.1 nCPM)
- PTH2: (cell type enhanced, 1.7 nCPM)
- PTK7: (cell type enhanced, 424.1 nCPM)
- PTOV1: (cell type enhanced, 386.7 nCPM)
- PTPMT1: (cell type enhanced, 170.9 nCPM)
- PTPN20: (cell type enhanced, 71.8 nCPM)
- PTRH1: (cell type enhanced, 127.8 nCPM)
- PTTG1: (cell type enhanced, 622.6 nCPM)
- PTTG1IP2: (group enriched, 52.2 nCPM)
- PXYLP1: (cell type enhanced, 176.6 nCPM)
- QARS1: (cell type enhanced, 229.1 nCPM)
- QRFPR: (cell type enhanced, 9.4 nCPM)
- QRICH2: (cell type enhanced, 52.9 nCPM)
- RAB21: (cell type enhanced, 645.0 nCPM)
- RAB27B: (cell type enhanced, 274.6 nCPM)
- RAB3IL1 (RAB3A interacting protein like 1): (cell type enhanced, 126.6 nCPM)
- RAB3IP: (cell type enhanced, 219.1 nCPM)
- RAB5C: (cell type enhanced, 33.9 nCPM)
- RAD17: (cell type enhanced, 41.9 nCPM)
- RAD21L1: (group enriched, 183.9 nCPM)
- RAD51AP1: (cell type enhanced, 58.5 nCPM)
- RAD51D (RAD51 paralog D): (group enriched, 51.6 nCPM)
- RAE1: (cell type enhanced, 117.6 nCPM)
- RAI14: (cell type enhanced, 392.3 nCPM)
- RARA: (cell type enhanced, 170.1 nCPM)
- RASL10B: (cell type enhanced, 10.9 nCPM)
- RASSF8: (cell type enhanced, 660.7 nCPM)
- RBAK-RBAKDN: (group enriched, 27.8 nCPM)
- RBBP8NL: (cell type enhanced, 22.4 nCPM)
- RBL2: (cell type enhanced, 539.5 nCPM)
- RBM27: (cell type enhanced, 9.5 nCPM)
- RBM44: (cell type enhanced, 26.3 nCPM)
- RBM7: (cell type enhanced, 14.1 nCPM)
- RBM8A (RNA binding motif protein 8A): (cell type enhanced, 193.4 nCPM)
- RBMXL2: (group enriched, 134.7 nCPM)
- RDH8 (retinol dehydrogenase 8): (cell type enhanced, 61.3 nCPM)
- RDM1: (cell type enhanced, 51.9 nCPM)
- REC8: (cell type enhanced, 149.9 nCPM)
- REM2: (cell type enhanced, 38.2 nCPM)
- REN: (cell type enhanced, 27.1 nCPM)
- RETREG1: (cell type enhanced, 797.7 nCPM)
- RETREG3: (cell type enhanced, 180.0 nCPM)
- REXO1: (group enriched, 210.6 nCPM)
- REXO4: (cell type enhanced, 26.5 nCPM)
- REXO5: (cell type enhanced, 326.6 nCPM)
- RFK: (cell type enhanced, 202.8 nCPM)
- RFLNA: (cell type enhanced, 89.6 nCPM)
- RFPL1: (group enriched, 10.4 nCPM)
- RFPL3: (group enriched, 3.3 nCPM)
- RFPL4A: (cell type enhanced, 2.9 nCPM)
- RFTN2: (cell type enhanced, 123.0 nCPM)
- RFX1: (cell type enhanced, 35.8 nCPM)
- RFX8: (cell type enhanced, 19.2 nCPM)
- RGMB: (cell type enhanced, 115.4 nCPM)
- RGPD1: (cell type enhanced, 32.7 nCPM)
- RGPD3 (RANBP2 like and GRIP domain containing 3): (cell type enhanced, 43.8 nCPM)
- RGPD4: (cell type enhanced, 20.5 nCPM)
- RGPD8: (cell type enhanced, 50.6 nCPM)
- RGS21: (cell type enhanced, 2.8 nCPM)
- RGS22: (cell type enhanced, 755.8 nCPM)
- RGS4: (cell type enhanced, 18.6 nCPM)
- RGS6: (cell type enhanced, 349.3 nCPM)
- RGS8: (cell type enhanced, 23.0 nCPM)
- RGSL1: (group enriched, 178.5 nCPM)
- RIBC1: (cell type enhanced, 273.7 nCPM)
- RIBC2: (cell type enhanced, 169.1 nCPM)
- RIIAD1: (cell type enhanced, 64.7 nCPM)
- RIMBP3C: (group enriched, 27.9 nCPM)
- RIMS3: (cell type enhanced, 17.8 nCPM)
- RIOX1: (cell type enhanced, 27.8 nCPM)
- RMDN2: (cell type enhanced, 255.0 nCPM)
- RMI2: (cell type enhanced, 180.5 nCPM)
- RMND5B: (cell type enhanced, 168.2 nCPM)
- RMP24: (cell type enhanced, 116.2 nCPM)
- RNASE11: (group enriched, 24.5 nCPM)
- RNF114: (group enriched, 1419.4 nCPM)
- RNF125: (cell type enhanced, 120.9 nCPM)
- RNF133: (group enriched, 39.8 nCPM)
- RNF139: (group enriched, 964.6 nCPM)
- RNF14: (cell type enhanced, 308.3 nCPM)
- RNF141: (group enriched, 1167.9 nCPM)
- RNF148: (cell type enhanced, 8.7 nCPM)
- RNF151 (ring finger protein 151): (group enriched, 2667.3 nCPM)
- RNF168: (cell type enhanced, 312.1 nCPM)
- RNF17: (group enriched, 39.6 nCPM)
- RNF175: (cell type enhanced, 63.2 nCPM)
- RNF181: (cell type enhanced, 395.1 nCPM)
- RNF32: (group enriched, 282.3 nCPM)
- RNF38: (cell type enhanced, 664.0 nCPM)
- RNF41: (cell type enhanced, 103.0 nCPM)
- RNF6: (cell type enhanced, 97.1 nCPM)
- RNF7: (cell type enhanced, 42.5 nCPM)
- RNFT1: (cell type enhanced, 242.7 nCPM)
- RNFT2: (cell type enhanced, 56.7 nCPM)
- RO60: (cell type enhanced, 462.6 nCPM)
- ROPN1 (rhophilin associated tail protein 1): (group enriched, 1412.0 nCPM)
- ROPN1B (rhophilin associated tail protein 1B): (group enriched, 2018.9 nCPM)
- ROPN1L: (group enriched, 2979.4 nCPM)
- RPL10L: (group enriched, 527.2 nCPM)
- RPL17-C18orf32: (cell type enhanced, 19.2 nCPM)
- RPL26L1: (cell type enhanced, 333.6 nCPM)
- RPL39L: (cell type enhanced, 414.1 nCPM)
- RPP38: (cell type enhanced, 551.0 nCPM)
- RRP1B: (cell type enhanced, 370.8 nCPM)
- RSKR: (cell type enhanced, 20.0 nCPM)
- RSPH10B2: (cell type enhanced, 29.3 nCPM)
- RSPH14: (cell type enhanced, 190.6 nCPM)
- RSPH6A (radial spoke head 6 homolog A): (group enriched, 79.0 nCPM)
- RSPH9: (cell type enhanced, 205.0 nCPM)
- RSPO4: (cell type enhanced, 20.5 nCPM)
- RTKN2: (cell type enhanced, 496.3 nCPM)
- RTN4RL1: (group enriched, 432.8 nCPM)
- RTP1: (cell type enhanced, 2.6 nCPM)
- RTP2: (cell type enhanced, 9.8 nCPM)
- RTRAF: (cell type enhanced, 598.2 nCPM)
- RUBCNL: (cell type enhanced, 181.7 nCPM)
- RUMY1: (cell type enhanced, 12.4 nCPM)
- RUMY2: (cell type enhanced, 10.9 nCPM)
- RUNDC3A: (cell type enhanced, 27.4 nCPM)
- RUNX2: (cell type enhanced, 374.3 nCPM)
- RUVBL2: (cell type enhanced, 588.2 nCPM)
- RWDD2A: (cell type enhanced, 33.2 nCPM)
- RXFP2: (cell type enhanced, 6.6 nCPM)
- RXYLT1: (cell type enhanced, 114.1 nCPM)
- SAC3D1: (cell type enhanced, 82.5 nCPM)
- SACK1C: (cell type enhanced, 15.2 nCPM)
- SAMD15: (cell type enhanced, 72.6 nCPM)
- SAMD4A: (cell type enhanced, 1632.6 nCPM)
- SAP18: (cell type enhanced, 1229.3 nCPM)
- SAR1B: (cell type enhanced, 438.1 nCPM)
- SAXO1: (group enriched, 885.9 nCPM)
- SAXO3: (cell type enhanced, 5.1 nCPM)
- SAXO4: (group enriched, 273.1 nCPM)
- SAXO5: (group enriched, 255.9 nCPM)
- SAYSD1: (cell type enhanced, 109.4 nCPM)
- SBDS: (cell type enhanced, 699.4 nCPM)
- SBK2: (group enriched, 8.6 nCPM)
- SCAND1: (cell type enhanced, 449.2 nCPM)
- SCCPDH: (group enriched, 1240.6 nCPM)
- SCGB2B2: (cell type enhanced, 178.8 nCPM)
- SCLY: (group enriched, 45.0 nCPM)
- SCML4: (cell type enhanced, 171.5 nCPM)
- SCN10A: (cell type enhanced, 3.2 nCPM)
- SCNN1D: (cell type enhanced, 16.9 nCPM)
- SCOC: (cell type enhanced, 662.2 nCPM)
- SCP2D1: (group enriched, 1214.1 nCPM)
- SEBOX: (cell type enhanced, 6.2 nCPM)
- SEL1L2: (cell type enhanced, 190.5 nCPM)
- SEMA3D: (cell type enhanced, 213.3 nCPM)
- SEMG2: (cell type enhanced, 1.4 nCPM)
- SENP2 (SUMO specific peptidase 2): (cell type enhanced, 274.9 nCPM)
- SENP8: (cell type enhanced, 122.9 nCPM)
- SEPTIN10: (cell type enhanced, 342.9 nCPM)
- SEPTIN12 (septin 12): (group enriched, 315.5 nCPM)
- SEPTIN3: (cell type enhanced, 30.3 nCPM)
- SEPTIN5: (cell type enhanced, 8.4 nCPM)
- SERAC1 (serine active site containing 1): (cell type enhanced, 104.5 nCPM)
- SERP2: (cell type enhanced, 800.2 nCPM)
- SERPINA5: (cell type enhanced, 51.7 nCPM)
- SERPINB6: (cell type enhanced, 595.7 nCPM)

Gene class: Elevated expression in Early spermatids (cell type)
